Organism: Mus musculus
Source: miEAA, miRTarBase mature

microRNAs (22):
mmu-miR-3473b mmu-miR-3083-5p mmu-miR-302b-3p mmu-miR-3110-5p mmu-miR-129-1-3p mmu-miR-30e-5p mmu-miR-3085-3p mmu-miR-5125 mmu-miR-291a-3p mmu-miR-1971 mmu-miR-5127 mmu-miR-302a-3p mmu-miR-294-3p mmu-miR-302d-3p mmu-miR-1896 mmu-miR-295-3p mmu-miR-301b-3p mmu-miR-129-2-3p mmu-miR-3064-5p mmu-miR-150-5p mmu-miR-1981-5p mmu-miR-105

microRNA set: Adarb1
